# GOMF_PHOSPHATIDYLCHOLINE_INTRAMEMBRANE_CARRIER_ACTIVITY

Organism: Homo sapiens
Source: MSigDB 2026.2.Hs, GO molecular function

phosphatidylcholine intramembrane carrier activity

Members (15):
- ABCA1 (ATP binding cassette subfamily A member 1)
- PCTP (phosphatidylcholine transfer protein)
- ABCA3 (ATP binding cassette subfamily A member 3)
- PITPNA (phosphatidylinositol transfer protein alpha)
- ABCB4 (ATP binding cassette subfamily B member 4)
- PITPNM1 (phosphatidylinositol transfer protein membrane associated 1)
- ATP10A (ATPase phospholipid transporting 10A (putative))
- ATP8B2 (ATPase phospholipid transporting 8B2)
- PITPNM2 (phosphatidylinositol transfer protein membrane associated 2)
- ATP8B1 (ATPase phospholipid transporting 8B1)
- PITPNB (phosphatidylinositol transfer protein beta)
- ABCA7 (ATP binding cassette subfamily A member 7)
- ABCG1 (ATP binding cassette subfamily G member 1)
- ATP10B (ATPase phospholipid transporting 10B (putative))
- ABCB1 (ATP binding cassette subfamily B member 1)

Exact source: GO:0008525
